positive regulation of TRAIL production
Mus musculus, miEAA, miRPathDB GO Biological process mature

microRNAs (6):
- mmu-miR-1960
- mmu-miR-509-5p
- mmu-miR-148b-3p
- mmu-miR-148a-3p
- mmu-miR-152-3p
- mmu-miR-378a-3p
